# response to ionizing radiation (GO:0010212)

Organism: Danio rerio
Source: FishEnrichr library GO Biological Process 2018
Set type: genes annotated to a Gene Ontology biological process

Genes (28):
- abraxas1 (abraxas 1, BRCA1 A complex subunit)
- babam1 (BRISC and BRCA1 A complex member 1)
- babam2 (BRISC and BRCA1 A complex member 2)
- badb (BCL2 associated agonist of cell death b)
- bbc3 (BCL2 binding component 3)
- blm (BLM RecQ like helicase)
- brat1 (BRCA1 associated ATM activator 1)
- brca2 (BRCA2 DNA repair associated)
- cdkn1a (cyclin dependent kinase inhibitor 1A)
- dmc1 (DNA meiotic recombinase 1)
- inip (ints3 and nabp interacting protein)
- ints3 (integrator complex subunit 3)
- mdm2 (MDM2 proto-oncogene)
- mrnip (MRN complex interacting protein)
- msh2 (mutS homolog 2 (E. coli))
- mta1 (metastasis associated 1)
- nabp1a (nucleic acid binding protein 1a)
- rad51 (RAD51 recombinase)
- rad9a (RAD9 checkpoint clamp component A)
- rad9b (RAD9 checkpoint clamp component B)
- recql5 (RecQ helicase-like 5)
- rnf168 (ring finger protein 168)
- rnf8 (ring finger protein 8, E3 ubiquitin protein ligase)
- swi5 (SWI5 homologous recombination repair protein)
- ticrr (TopBP1-interacting, checkpoint, and replication regulator)
- tp53 (tumor protein p53)
- xrcc5 (X-ray repair complementing 5)
- xrcc6 (X-ray repair cross complementing 6)
